Gene set: Human adenovirus E4 hexon-associated protein VI
Species: Homo sapiens
Database: Enrichr library Virus-Host PPI P-HIPSTer 2020
Set type: human proteins that interact, or are predicted to interact, with a virus or viral protein
Resource: http://phipster.org/

Genes (16):
ATM BAG3 CTNNB1 GRB2 ITGA4 MDM2 SFN SRC STAT1 STAT3 YWHAB YWHAE YWHAG YWHAH YWHAQ YWHAZ
